CK2-TN03
Homo sapiens, Probes & Drugs

Targets (52):
- TAOK1 (TAO kinase 1): biochemical pActivity 5.1
- MAP4K5 (mitogen-activated protein kinase kinase kinase kinase 5): biochemical pActivity 5.9
- HIPK2 (homeodomain interacting protein kinase 2): biochemical pActivity 6.8
- STK17A (serine/threonine kinase 17a): biochemical pActivity 6.2
- MELK (maternal embryonic leucine zipper kinase): biochemical pActivity 6.0
- PBK (PDZ binding kinase): biochemical pActivity 5.6
- MAPK13 (mitogen-activated protein kinase 13): biochemical pActivity 5.1
- DAPK3 (death associated protein kinase 3): biochemical pActivity 7.6
- PIM1 (Pim-1 proto-oncogene, serine/threonine kinase): biochemical pActivity 6.9
- MAP4K4 (mitogen-activated protein kinase kinase kinase kinase 4): biochemical pActivity 6.3
- PLK4 (polo like kinase 4): biochemical pActivity 5.4
- AURKB (aurora kinase B): biochemical pActivity 5.4
- CSNK2A1 (casein kinase 2 alpha 1): biochemical pActivity 7.7
- SGK2 (serum/glucocorticoid regulated kinase 2): biochemical pActivity 5.3
- DYRK3 (dual specificity tyrosine phosphorylation regulated kinase 3): biochemical pActivity 6.8
- GSK3B (glycogen synthase kinase 3 beta): biochemical pActivity 5.5
- PIM3 (Pim-3 proto-oncogene, serine/threonine kinase): biochemical pActivity 7.3
- CLK2 (CDC like kinase 2): biochemical pActivity 6.7
- CSNK1A1 (casein kinase 1 alpha 1): biochemical pActivity 5.3
- CDC7 (cell division cycle 7): biochemical pActivity 7.3
- CAMK2D (calcium/calmodulin dependent protein kinase II delta): biochemical pActivity 5.9
- PRKD2 (protein kinase D2): biochemical pActivity 5.4
- CAMK2B (calcium/calmodulin dependent protein kinase II beta): biochemical pActivity 5.6
- MAP4K2 (mitogen-activated protein kinase kinase kinase kinase 2): biochemical pActivity 5.9
- BRSK1 (BR serine/threonine kinase 1): biochemical pActivity 5.3
- RPS6KA3 (ribosomal protein S6 kinase A3): biochemical pActivity 5.5
- SRPK1 (SRSF protein kinase 1): biochemical pActivity 5.5
- CSNK1G1 (casein kinase 1 gamma 1): biochemical pActivity 5.6
- IRAK1 (interleukin 1 receptor associated kinase 1): biochemical pActivity 6.1
- ROCK1 (Rho associated coiled-coil containing protein kinase 1): biochemical pActivity 5.1
- CLK4 (CDC like kinase 4): biochemical pActivity 7.6
- MINK1 (misshapen like kinase 1): biochemical pActivity 5.5
- DYRK1A (dual specificity tyrosine phosphorylation regulated kinase 1A): biochemical pActivity 7.7
- LIMK1 (LIM domain kinase 1): biochemical pActivity 5.1
- IRAK4 (interleukin 1 receptor associated kinase 4): biochemical pActivity 5.3
- PHKG2 (phosphorylase kinase catalytic subunit gamma 2): biochemical pActivity 6.5
- PRKD3 (protein kinase D3): biochemical pActivity 5.3
- GSK3A (glycogen synthase kinase 3 alpha): biochemical pActivity 5.6
- TSSK1B (testis specific serine kinase 1B): biochemical pActivity 6.1
- RPS6KB1 (ribosomal protein S6 kinase B1): biochemical pActivity 5.5
- CAMK2G (calcium/calmodulin dependent protein kinase II gamma): biochemical pActivity 5.8
- MKNK2 (MAPK interacting serine/threonine kinase 2): biochemical pActivity 6.9
- PIM2 (Pim-2 proto-oncogene, serine/threonine kinase): biochemical pActivity 6.6
- TSSK2 (testis specific serine kinase 2): biochemical pActivity 5.9
- CSNK1D (casein kinase 1 delta): biochemical pActivity 5.6
- DYRK4 (dual specificity tyrosine phosphorylation regulated kinase 4): biochemical pActivity 5.9
- PASK (PAS domain containing serine/threonine kinase): biochemical pActivity 6.4
- CDK1 (cyclin dependent kinase 1): biochemical pActivity 5.2
- LYN (LYN proto-oncogene, Src family tyrosine kinase): biochemical pActivity 5.8
- CSNK1G2 (casein kinase 1 gamma 2): biochemical pActivity 6.4
- CSNK1G3 (casein kinase 1 gamma 3): biochemical pActivity 5.4
- HIPK4 (homeodomain interacting protein kinase 4): biochemical pActivity 5.9
